TG(22:4(7Z,10Z,13Z,16Z)/20:3(5Z,8Z,11Z)/22:4(7Z,10Z,13Z,16Z))
Homo sapiens, Harmonizome dataset HMDB Metabolites of Enzymes

Link: http://www.hmdb.ca/metabolites/HMDB54748
Set type: metabolite
Association: protein-metabolite associations by manual literature curation
Measurement: association by literature curation

Genes (34):
- APOA1 (apolipoprotein A1)
- APOA4 (apolipoprotein A4)
- APOA5 (apolipoprotein A5)
- APOB (apolipoprotein B)
- APOC3 (apolipoprotein C3)
- APOE (apolipoprotein E)
- CD36 (CD36 molecule (CD36 blood group))
- CEL (carboxyl ester lipase)
- CES1 (carboxylesterase 1)
- CETP (cholesteryl ester transfer protein)
- CPT1A (carnitine palmitoyltransferase 1A)
- CPT1B (carnitine palmitoyltransferase 1B)
- CPT2 (carnitine palmitoyltransferase 2)
- DGAT1 (diacylglycerol O-acyltransferase 1)
- DGAT2 (diacylglycerol O-acyltransferase 2)
- LIPA (lipase A, lysosomal acid type)
- LIPC (lipase C, hepatic type)
- LIPE (lipase E, hormone sensitive type)
- LIPF (lipase F, gastric type)
- LIPG (lipase G, endothelial type)
- LPL (lipoprotein lipase)
- MGLL (monoglyceride lipase)
- MOGAT1 (monoacylglycerol O-acyltransferase 1)
- MOGAT2 (monoacylglycerol O-acyltransferase 2)
- MOGAT3 (monoacylglycerol O-acyltransferase 3)
- MTTP (microsomal triglyceride transfer protein)
- P4HB (prolyl 4-hydroxylase subunit beta)
- PLB1 (phospholipase B1)
- PNLIP (pancreatic lipase)
- PNLIPRP1 (pancreatic lipase related protein 1)
- PNLIPRP2 (pancreatic lipase related protein 2 (gene/pseudogene))
- PNPLA3 (patatin like domain 3, 1-acylglycerol-3-phosphate O-acyltransferase)
- PNPLA4 (patatin like domain 4, phospholipase and triacylglycerol lipase)
- SLC27A1 (solute carrier family 27 member 1)
